Organism: Gallus gallus
Source: Gene Ontology annotations
Aspect: biological process
Evidence codes: IBA biological aspect of ancestor

Genes annotated directly (2):
- GART (phosphoribosylglycinamide formyltransferase, phosphoribosylglycinamide synthetase, phosphoribosylaminoimidazole synthetase): involved in, IBA
- GARTL (phosphoribosylglycinamide formyltransferase, phosphoribosylglycinamide synthetase, phosphoribosylaminoimidazole synthetase like): involved in, IBA

Further genes annotated to more specific terms (1):
APRT

GO term: adenine biosynthetic process
The chemical reactions and pathways resulting in the formation of adenine, 6-aminopurine, one of the five main bases found in nucleic acids and a component of numerous important derivatives of its corresponding ribonucleoside, adenosine.
Identifier: GO:0046084
Synonyms: adenine anabolism; adenine biosynthesis; adenine formation; adenine synthesis
Parent terms: is a purine nucleobase biosynthetic process; is a adenine metabolic process
Child terms with annotated genes: adenine salvage (1)
